# negative regulation of anoikis

Organism: Sus scrofa
Source: Gene Ontology annotations
Aspect: biological process
Evidence codes: IBA biological aspect of ancestor; IEA electronic annotation

Any process that stops, prevents or reduces the frequency, rate or extent of anoikis.

Genes annotated directly (1):
- PTRH2 (peptidyl-tRNA hydrolase 2): involved in, IBA; IEA

Genes annotated directly: involved in, IEA (9):
- KDSR (3-ketodihydrosphingosine reductase)
- NOTCH1 (notch receptor 1)
- ITGA5 (integrin subunit alpha 5)
- ITGB1 (integrin subunit beta 1)
- SRC (SRC proto-oncogene, non-receptor tyrosine kinase)
- ZNF304 (zinc finger protein 304)
- SNAI2 (snail family transcriptional repressor 2)
- NTRK2 (neurotrophic receptor tyrosine kinase 2)
- TLE1 (TLE family member 1, transcriptional corepressor)

Identifier: GO:2000811
Synonyms: negative regulation of detachment induced cell death; negative regulation of suspension induced apoptosis
Parent terms: is a negative regulation of apoptotic process; is a regulation of anoikis
Regulates: negatively regulates anoikis
